# Lewy body

Organism: Bos taurus
Source: Gene Ontology annotations
Aspect: cellular component
Evidence codes: IEA electronic annotation; ISS sequence or structural similarity

Cytoplasmic, spherical inclusion commonly found in damaged neurons, and composed of abnormally phosphorylated, neurofilament proteins aggregated with ubiquitin and alpha-synuclein.

Genes annotated directly (4):
- GPX1 (glutathione peroxidase 1): colocalizes with, IEA
- LRRK2 (leucine rich repeat kinase 2): located in, IEA
- ARIH1 (ariadne RBR E3 ubiquitin protein ligase 1): located in, ISS
- SNCA (synuclein alpha): located in, IEA

Identifier: GO:0097413
Parent terms: is a inclusion body
